Organism: Homo sapiens
Source: Harmonizome dataset GO Biological Process Annotations 2023
Set type: biological process
Association: gene-biological process associations from curated gene annotations
Measurement: association by literature curation

Genes (18):
PRKAA2, FOXP3, ARRB1, NOS1, SF3B1, DEK, SOX4, MYBBP1A, DDX21, BRCA1, PPARGC1A, ERCC6, BAZ1B, DIP2B, SMARCA5, GLYR1, PRKAA1, DIP2A

Gene list: positive regulation of peptidyl-lysine acetylation
Any process that activates or increases the frequency, rate or extent of peptidyl-lysine acetylation. (Gene Ontology, GO_2000758)
Link: http://amigo.geneontology.org/amigo/term/GO_2000758
